Organism: Homo sapiens
Source: Harmonizome dataset CTD Gene-Chemical Interactions
Set type: chemical
Association: gene-chemical associations by manual literature curation
Measurement: association by literature curation

Genes (8):
HMOX1 PARP1 IRS1 BCL2 PIK3R1 INSR CASP3 BAX

Gene set: 5,10,15,20-tetrakis(4-sulfonatophenyl)porphyrinato iron(III) chloride
Link: http://ctdbase.org/detail.go?type=chem&acc=C466420
